Organism: Canis lupus familiaris
Source: miRDB v6.0
Method: targets predicted by MirTarget, scored from 50 to 100; a score above 80 is most likely real

Predicted targets, score 80 to 90 (141):
- ACBD5 (acyl-CoA binding domain containing 5)
- ADAM23 (ADAM metallopeptidase domain 23)
- ANKS1A (ankyrin repeat and sterile alpha motif domain containing 1A)
- APP (amyloid beta precursor protein)
- ARPP21 (cAMP regulated phosphoprotein 21)
- ATP13A4 (ATPase 13A4)
- ATP1A2 (ATPase Na+/K+ transporting subunit alpha 2)
- BAG4 (BAG cochaperone 4)
- BCL7B (BAF chromatin remodeling complex subunit BCL7B)
- BDP1 (B double prime 1, subunit of RNA polymerase III transcription initiation factor IIIB)
- BHLHE40 (basic helix-loop-helix family member e40)
- BID (BH3 interacting domain death agonist)
- C32H4orf54 (chromosome 32 C4orf54 homolog)
- C33H3orf38 (chromosome 33 C3orf38 homolog)
- CACNA1C (calcium voltage-gated channel subunit alpha1 C)
- CASP3 (caspase 3)
- CCDC175 (coiled-coil domain containing 175)
- CDK2AP1 (cyclin dependent kinase 2 associated protein 1)
- CEP20 (centrosomal protein 20)
- CHFR (checkpoint with forkhead and ring finger domains)
- CLIC4 (chloride intracellular channel 4)
- CNTN3 (contactin 3)
- COL19A1 (collagen type XIX alpha 1 chain)
- COMMD8 (COMM domain containing 8)
- CPSF2 (cleavage and polyadenylation specific factor 2)
- CREBRF (CREB3 regulatory factor)
- CXADR (CXADR Ig-like cell adhesion molecule)
- DCBLD2 (discoidin, CUB and LCCL domain containing 2)
- DNAJC21 (DnaJ heat shock protein family (Hsp40) member C21)
- DOCK4 (dedicator of cytokinesis 4)
- EIF2S1 (eukaryotic translation initiation factor 2 subunit alpha)
- EIF5 (eukaryotic translation initiation factor 5)
- ELAVL2 (ELAV like RNA binding protein 2)
- EP400 (E1A binding protein p400)
- ERLIN1 (ER lipid raft associated 1)
- ERO1B (endoplasmic reticulum oxidoreductase 1 beta)
- EZH2 (enhancer of zeste 2 polycomb repressive complex 2 subunit)
- FAM237A (family with sequence similarity 237 member A)
- FGD1 (FYVE, RhoGEF and PH domain containing 1)
- FGF9 (fibroblast growth factor 9)
- FRMD4B (FERM domain containing 4B)
- GADD45B (growth arrest and DNA damage inducible beta)
- GNPNAT1 (glucosamine-phosphate N-acetyltransferase 1)
- GSR (glutathione-disulfide reductase)
- HOXA9 (homeobox A9)
- HOXC4 (homeobox C4)
- HSPA4L (heat shock protein family A (Hsp70) member 4 like)
- IFGGB1 (T-cell-specific guanine nucleotide triphosphate-binding protein 2)
- ITPRID2 (ITPR interacting domain containing 2)
- JAG1 (jagged canonical Notch ligand 1)
- KCNG3 (potassium voltage-gated channel modifier subfamily G member 3)
- KPNA6 (karyopherin subunit alpha 6)
- LEF1 (lymphoid enhancer binding factor 1)
- LETM1 (leucine zipper and EF-hand containing transmembrane protein 1)
- LIAS (lipoic acid synthetase)
- LMAN1 (lectin, mannose binding 1)
- LMLN (leishmanolysin like peptidase)
- LOC102152602 (uncharacterized LOC102152602)
- LOC481650 (protein NipSnap homolog 3A)
- LOXL2 (lysyl oxidase like 2)
- LRP2BP (LRP2 binding protein)
- LRRC7 (leucine rich repeat containing 7)
- MAB21L1 (mab-21 like 1)
- MAP7 (microtubule associated protein 7)
- MFHAS1 (multifunctional ROCO family signaling regulator 1)
- MGAT4A (alpha-1,3-mannosyl-glycoprotein 4-beta-N-acetylglucosaminyltransferase A)
- MIMS1 (mitochondrial inner membrane scaffold 1)
- MMP12 (matrix metallopeptidase 12)
- MOB1B (MOB kinase activator 1B)
- MXI1 (MAX interactor 1, dimerization protein)
- MYCBP (MYC binding protein)
- NAGPA (N-acetylglucosamine-1-phosphodiester alpha-N-acetylglucosaminidase)
- NDFIP2 (Nedd4 family interacting protein 2)
- ODR4 (odr-4 GPCR localization factor homolog)
- ORMDL1 (ORMDL sphingolipid biosynthesis regulator 1)
- PALS1 (protein associated with LIN7 1, MAGUK p55 family member)
- PCDH18 (protocadherin 18)
- PFDN4 (prefoldin subunit 4)
- PGRMC2 (progesterone receptor membrane component 2)
- PHAF1 (phagosome assembly factor 1)
- PHF21A (PHD finger protein 21A)
- PHLDB2 (pleckstrin homology like domain family B member 2)
- PKIA (cAMP-dependent protein kinase inhibitor alpha)
- PPP1R15B (protein phosphatase 1 regulatory subunit 15B)
- PPP1R3D (protein phosphatase 1 regulatory subunit 3D)
- PPP2R3C (protein phosphatase 2 regulatory subunit B''gamma)
- PPP4R1 (protein phosphatase 4 regulatory subunit 1)
- PSD3 (pleckstrin and Sec7 domain containing 3)
- PTPRD (protein tyrosine phosphatase receptor type D)
- RAB21 (RAB21, member RAS oncogene family)
- RAB31 (RAB31, member RAS oncogene family)
- RAB5IF (RAB5 interacting factor)
- RALYL (RALY RNA binding protein like)
- RCN2 (reticulocalbin 2)
- RDH14 (retinol dehydrogenase 14)
- RELCH (RAB11 binding and LisH domain, coiled-coil and HEAT repeat containing)
- REPS2 (RALBP1 associated Eps domain containing 2)
- RESF1 (retroelement silencing factor 1)
- RFK (riboflavin kinase)
- RIDA (reactive intermediate imine deaminase A homolog)
- RNF186 (ring finger protein 186)
- RPAP2 (RNA polymerase II associated protein 2)
- RPS6KA2 (ribosomal protein S6 kinase A2)
- RPS6KA6 (ribosomal protein S6 kinase A6)
- RSL24D1 (ribosomal L24 domain containing 1)
- SBNO1 (strawberry notch homolog 1)
- SEC24A (SEC24 homolog A, COPII coat complex component)
- SEMA6D (semaphorin 6D)
- SENP5 (SUMO specific peptidase 5)
- SH3D19 (SH3 domain containing 19)
- SH3RF1 (SH3 domain containing ring finger 1)
- SKIC3 (SKI3 subunit of superkiller complex)
- SLC12A2 (solute carrier family 12 member 2)
- SLC24A4 (solute carrier family 24 member 4)
- SLC33A1 (solute carrier family 33 member 1)
- SLC38A2 (solute carrier family 38 member 2)
- SLC45A4 (solute carrier family 45 member 4)
- SMAD1 (SMAD family member 1)
- SNN (stannin)
- SPTLC3 (serine palmitoyltransferase long chain base subunit 3)
- SRGAP1 (SLIT-ROBO Rho GTPase activating protein 1)
- SSH2 (slingshot protein phosphatase 2)
- STAC2 (SH3 and cysteine rich domain 2)
- SYNPR (synaptoporin)
- TANC2 (tetratricopeptide repeat, ankyrin repeat and coiled-coil containing 2)
- TENT2 (terminal nucleotidyltransferase 2)
- TMEM68 (transmembrane protein 68)
- TMX1 (thioredoxin related transmembrane protein 1)
- TNRC6C (trinucleotide repeat containing adaptor 6C)
- TOP1 (DNA topoisomerase I)
- TP53INP1 (tumor protein p53 inducible nuclear protein 1)
- TRIM16 (tripartite motif containing 16)
- TRPC5OS (TRPC5 opposite strand)
- TSC22D2 (TSC22 domain family member 2)
- TTC13 (tetratricopeptide repeat domain 13)
- UBE4B (ubiquitination factor E4B)
- UGT3A2 (UDP glycosyltransferase 3 family, polypeptide A2)
- USF3 (upstream transcription factor family member 3)
- USP27X (ubiquitin specific peptidase 27 X-linked)
- VPS33A (VPS33A core subunit of CORVET and HOPS complexes)
- ZNF106 (zinc finger protein 106)

Predicted targets, score 90 to 100 (80):
- FBXL19 (F-box and leucine rich repeat protein 19)
- CHORDC1 (cysteine and histidine rich domain containing 1)
- KLF10 (KLF transcription factor 10)
- OSBPL11 (oxysterol binding protein like 11)
- COX7A2L (cytochrome c oxidase subunit 7A2 like)
- TMEM86A (transmembrane protein 86A)
- TMEM184B (transmembrane protein 184B)
- ARPP19 (cAMP regulated phosphoprotein 19)
- ADAM19 (ADAM metallopeptidase domain 19)
- EPC1 (enhancer of polycomb homolog 1)
- RSPRY1 (ring finger and SPRY domain containing 1)
- CRADD (CASP2 and RIPK1 domain containing adaptor with death domain)
- SLC25A16 (solute carrier family 25 member 16)
- REST (RE1 silencing transcription factor)
- EPC2 (enhancer of polycomb homolog 2)
- RTF1 (RTF1 homolog, Paf1/RNA polymerase II complex component)
- TSLIG3A (tRNA splicing ligase complex subunit 3A)
- GSK3B (glycogen synthase kinase 3 beta)
- TBC1D30 (TBC1 domain family member 30)
- COL10A1 (collagen type X alpha 1 chain)
- DENND4A (DENN domain containing 4A)
- PDCD10 (programmed cell death 10)
- BOD1 (biorientation of chromosomes in cell division 1)
- TET2 (tet methylcytosine dioxygenase 2)
- RNF141 (ring finger protein 141)
- PTGS2 (prostaglandin-endoperoxide synthase 2)
- ITGB8 (integrin subunit beta 8)
- RLF (RLF zinc finger)
- GMFB (glia maturation factor beta)
- SRP19 (signal recognition particle 19)
- HERC2 (HECT and RLD domain containing E3 ubiquitin protein ligase 2)
- CDK8 (cyclin dependent kinase 8)
- RPGR (retinitis pigmentosa GTPase regulator)
- DCDC2 (doublecortin domain containing 2)
- BLOC1S2 (biogenesis of lysosomal organelles complex 1 subunit 2)
- CLASP2 (cytoplasmic linker associated protein 2)
- OTUD4 (OTU deubiquitinase 4)
- TMC7 (transmembrane channel like 7)
- NAP1L5 (nucleosome assembly protein 1 like 5)
- POLR3G (RNA polymerase III subunit G)
- NCEH1 (neutral cholesterol ester hydrolase 1)
- CTH (cystathionine gamma-lyase)
- MAPK6 (mitogen-activated protein kinase 6)
- CPSF3 (cleavage and polyadenylation specific factor 3)
- CILP (cartilage intermediate layer protein)
- SLC30A5 (solute carrier family 30 member 5)
- MTM1 (myotubularin 1)
- LIMS1 (LIM zinc finger domain containing 1)
- RNF6 (ring finger protein 6)
- SYT10 (synaptotagmin 10)
- MTX2 (metaxin 2)
- TRPC3 (transient receptor potential cation channel subfamily C member 3)
- PLEKHG1 (pleckstrin homology and RhoGEF domain containing G1)
- RBM46 (RNA binding motif protein 46)
- PPP2R3A (protein phosphatase 2 regulatory subunit B''alpha)
- EXOC8 (exocyst complex component 8)
- TGDS (TDP-glucose 4,6-dehydratase)
- TMEM59 (transmembrane protein 59)
- RAP2C (RAP2C, member of RAS oncogene family)
- ZDHHC6 (zinc finger DHHC-type palmitoyltransferase 6)
- KLHL42 (kelch like family member 42)
- XPOT (exportin for tRNA)
- LARP1 (La ribonucleoprotein 1, translational regulator)
- NASP (nuclear autoantigenic sperm protein)
- ZNF608 (zinc finger protein 608)
- BBX (BBX high mobility group box domain containing)
- ADM (adrenomedullin)
- EPB41L3 (erythrocyte membrane protein band 4.1 like 3)
- ULK2 (unc-51 like autophagy activating kinase 2)
- PPP3CB (protein phosphatase 3 catalytic subunit beta)
- NLK (nemo like kinase)
- GABRG1 (gamma-aminobutyric acid type A receptor subunit gamma1)
- ZNF410 (zinc finger protein 410)
- PHF6 (PHD finger protein 6)
- TMEM106B (transmembrane protein 106B)
- STRADB (STE20 related adaptor beta)
- PAN3 (poly(A) specific ribonuclease subunit PAN3)
- NFE2L3 (NFE2 like bZIP transcription factor 3)
- HGF (hepatocyte growth factor)
- SACS (sacsin molecular chaperone)

Transcript models since retired from RefSeq, score 80 or more (375):
XM_005615653, XM_005638382, XM_014106614, XM_005622452, XM_005615507, XM_005634195, XM_014109037, XM_005621293, XM_014110231, XM_005629271, XM_014114906, XM_005637942, XM_014106268, XM_014107834, XM_014115628, XM_545156, XM_005623518, XM_014108020, XM_014112919, XM_014120227, XM_005629272, XM_005621999, XM_014119578, XM_014120004, XM_014115559,
XM_005615756, XM_005640337, XM_014114905, XM_014119063, XM_014117754, XM_005631983, XM_014115573, XM_014115528, XM_005621399, XM_014118102, XM_014108390, XM_005618203, XM_014108992, XM_005626123, XM_014115525, XM_005632338, XM_014109777, XM_014106856, XM_005636080, XM_014108389, XM_014106395, XM_005637951, XM_014117211, XM_014114535, XM_014115939,
XM_014108385, XM_014117892, XM_014122761, XM_014115714, XM_003435341, XM_005621998, XM_014107392, XM_005636065, XM_014118665, XM_005637948, XM_005621996, XM_014119019, XM_014113760, XM_005630882, XM_005624234, XM_014108987, XM_531700, XM_014106612, XM_540382, XM_538484, XM_005629273, XM_005628562, XM_014121063, XM_005631984, XM_003433968,
XM_014118103, XM_014115914, XM_014119688, XM_005634188, XM_005629512, XM_531808, XM_014117757, XM_014116018, XM_014119584, XM_005629180, XM_014109202, XM_005637941, XM_005624237, XM_014107836, XM_005626685, XM_005615757, XM_014112266, XM_014118531, XM_014112226, XM_014106271, XM_005616979, XM_005634187, XM_014122762, XM_014108383, XM_014119017,
XM_531658, XM_014110785, XM_014110709, XM_546269, XM_005623066, XM_005633240, XM_014120005, XM_003432550, XM_014115566, XM_005638728, XM_014121528, XM_014114988, XM_014119613, XM_536371, XM_005638678, XM_014121483, XM_014109288, XM_005631987, XM_014112207, XM_014112767, XM_014115556, XM_005627243, XM_005634192, XM_536364, XM_005641817,
XM_014121374, XM_014115569, XM_014118104, XM_005634191, XM_849877, XM_014121543, XM_014117756, XM_014119546, XM_014106257, XM_014108297, XM_014115567, XM_014110199, XM_014114902, XM_014113761, XM_005637953, XM_005637944, XM_535568, XM_014109036, XM_014121059, XM_005623010, XM_014118822, XM_005630656, XM_539752, XM_005633288, XM_014114907,
XM_014122768, XM_014115550, XM_005622377, XM_005624238, XM_014110708, XM_014119064, XM_843366, XM_005618097, XM_014114868, XM_547339, XM_547086, XM_014119018, XM_005624676, XM_014110707, XM_537623, XM_005621401, XM_005638725, XM_014110770, XM_005626679, XM_005640348, XM_014106259, XM_014120749, XM_862253, XM_014121803, XM_014112250,
XM_014121047, XM_844605, XM_014110440, XM_014110201, XM_845104, XM_005622228, XM_014108990, XM_005631982, XM_005637952, XM_014115557, XM_014108388, XM_014115629, XM_543764, XM_005621403, XM_005633413, XM_014115555, XM_005634545, XM_014119614, XM_005629057, XM_005627073, XM_005635189, XM_014115561, XM_005615758, XM_014118897, XM_014121053,
XM_005623067, XM_005618202, XM_014106875, XM_005640411, XM_014109038, XM_005640334, XM_014114536, XM_848173, XM_014108298, XM_005630067, XM_005626687, XM_014115572, XM_014119552, XM_014121604, XM_005637950, XM_014121058, XM_014109501, XM_005634190, XM_014120006, XM_014108988, XM_014114904, XM_014121056, XM_538268, XM_005630946, XM_014115552,
XM_005637107, XM_014111703, XM_014109314, XM_014108292, XM_005626462, XM_014115560, XM_005631985, XM_005640935, XM_014115571, XM_014115562, XM_014118843, XM_005632250, XM_014115563, XM_014115568, XM_005631824, XM_532888, XM_005631294, XM_014122424, XM_014109500, XM_005616980, XM_005621404, XM_005638143, XM_005621501, XM_005638144, XM_005636998,
XM_014121062, XM_014118532, XM_014110189, XM_005637947, XM_014108387, XM_005638142, XM_014121061, XM_005627239, XM_014110710, XM_005637949, XM_014111917, XM_014115630, XM_005620313, XM_005638062, XM_005632268, XM_005615759, XM_546859, XM_014107998, XM_014112283, XM_542822, XM_005621959, XM_005628738, XM_545071, XM_014108386, XM_014117797,
XM_014110200, XM_014117113, XM_014110766, XM_014115581, XM_014106265, XM_005640336, XM_005627244, XM_014110768, XM_005627072, XM_014109895, XM_014108989, XM_014108301, XM_014115529, XM_014110769, XM_005621261, XM_005634193, XM_014115558, XM_005628606, XM_005633287, XM_014111903, XM_005627242, XM_005630110, XM_845953, XM_005636944, XM_542558,
XM_535873, XM_005637700, XM_014117752, XM_014110190, XM_014109360, XM_014120762, XM_014115526, XM_005631986, XM_005625992, XM_005619191, XM_014110767, XM_005619858, XM_014114867, XM_005629310, XM_005632267, XM_545569, XM_005624306, XM_014108384, XM_005622227, XM_014114367, XM_844339, XM_014110788, XM_014119065, XM_014117755, XM_005621402,
XM_014116019, XM_014121050, XM_014119583, XM_005638731, XM_005619241, XM_014117753, XM_005626681, XM_014120003, XM_005634194, XM_014115564, XM_014110257, XM_014106366, XM_014119551, XM_005639605, XM_014115554, XM_014112918, XM_014112917, XM_534635, XM_014117332, XM_014115565, XM_005638060, XM_005632339, XM_005630655, XM_014114838, XM_014116396,
XM_014106613, XM_005622378, XM_014108991, XM_014110776, XM_005630068, XM_014108993, XM_014121055, XM_014115570, XM_005636996, XM_014114901, XM_014106701, XM_014115551, XM_014110787, XM_014115530, XM_005623161, XM_856804, XM_014118530, XM_014116869, XM_014122763, XM_014116020, XM_014117686, XM_005624236, XM_005615509, XM_014112275, XM_005638767

microRNA: cfa-miR-26b
